Term: fragile X syndrome
Species: Homo sapiens
Database: DISEASES (Jensen lab), knowledge channel; confidence from 1 to 5
Description: A syndrome that is characterized by moderate to severe mental retardation, macroorchidism, and distinct facial features, including long face, large ears, and prominent jaw, and has material basis in X-linked inheritance and a loss of FMR1 function.
Identifier: DOID:14261
Synonyms: Fra(X) Syndrome; fragile X-F mental retardation syndrome; Fragile X Mental Retardation Syndrome; Fragile X Syndromes; FRAXA Syndrome; FRAXA Syndromes
Parent terms: is a X-linked dominant disease; is a syndrome; is a Sex Chromosome Disorders; is a X-Linked Intellectual Developmental Disorders
Child terms with annotated genes: fragile X-associated tremor/ataxia syndrome (1); X-linked intellectual developmental disorder 109 (1)

Genes annotated directly (1):
- FMR1 (fragile X messenger ribonucleoprotein 1): confidence 5, MedlinePlus

Further genes annotated to more specific terms (1):
AFF2
